Organism: Homo sapiens
Source: MSigDB 2026.2.Hs, GO biological process

Members (19):
- TK1 (thymidine kinase 1)
- GUK1 (guanylate kinase 1)
- DTYMK (deoxythymidylate kinase)
- TYMS (thymidylate synthetase)
- DGUOK (deoxyguanosine kinase)
- RRM2 (ribonucleotide reductase regulatory subunit M2)
- SHMT1 (serine hydroxymethyltransferase 1)
- DUT (deoxyuridine triphosphatase)
- RRM1 (ribonucleotide reductase catalytic subunit M1)
- TK2 (thymidine kinase 2)
- LINC03106 (long independently transcribed non-coding RNA 3106)
- RRM2B (ribonucleotide reductase regulatory TP53 inducible subunit M2B)
- CMPK2 (cytidine/uridine monophosphate kinase 2)
- DCK (deoxycytidine kinase)
- AK5 (adenylate kinase 5)
- NME3 (NME/NM23 nucleoside diphosphate kinase 3)
- DCTD (dCMP deaminase)
- ADK (adenosine kinase)
- CDADC1 (cytidine and dCMP deaminase domain containing 1)

Gene list: GOBP_2_DEOXYRIBONUCLEOTIDE_BIOSYNTHETIC_PROCESS
2'-deoxyribonucleotide biosynthetic process
Exact source: GO:0009265
